P4.a
Caenorhabditis elegans, Alliance of Genome Resources curated wild-type expression

descendent cell of P4, anterior

Identifier: WBbt:0006880
Parent terms: is a post-embryonic cell

Genes expressed here (4):
- cki-1 (Cyclin-dependent kinase inhibitor 1): (Nematoda Life Stage, in situ reporter) PMID:9716524
- ref-2 (Zinc finger transcription factor ref-2): (Nematoda Life Stage, immunohistochemistry) PMID:12091304
- nlp-26 (Neuropeptide-Like Protein): (L2 larva Ce, in situ reporter) PMID:32439759; (L3 larva Ce, in situ reporter) PMID:32439759
- ceh-6 (Homeobox protein ceh-6): (Nematoda Life Stage, immunohistochemistry) PMID:11171402
